Organism: Canis lupus familiaris
Source: Gene Ontology annotations
Aspect: biological process
Evidence codes: IEA electronic annotation

Genes annotated directly (1):
- BGLAP (bone gamma-carboxyglutamate protein): involved in, IEA

Further genes annotated to more specific terms (2):
- GAS6 (growth arrest specific 6)
- POSTN (periostin)

GO term: response to vitamin K
Any process that results in a change in state or activity of a cell or an organism (in terms of movement, secretion, enzyme production, gene expression, etc.) as a result of a vitamin K stimulus.
Identifier: GO:0032571
Parent terms: is a response to vitamin; is a response to ketone
Child terms with annotated genes: cellular response to vitamin K (2)
